# mitotic DNA replication initiation

Organism: Candida albicans SC5314
Source: Gene Ontology annotations
Aspect: biological process
Evidence codes: IBA biological aspect of ancestor; IEA electronic annotation

Any DNA replication initiation involved in mitotic cell cycle DNA replication.

Genes annotated directly (3):
- CDC54 (MCM DNA helicase complex subunit): acts upstream of or within, IEA | involved in, IBA
- MCM2 (MCM DNA helicase complex subunit): involved in, IBA
- MCM3 (MCM DNA helicase complex subunit): involved in, IBA

Genes annotated directly: acts upstream of or within, IEA (10):
- CAALFM_C107490CA (DNA-directed DNA polymerase alpha subunit)
- CAALFM_C505350WA (DNA primase subunit)
- CDC7 (serine/threonine protein kinase)
- DPB2 (DNA polymerase epsilon noncatalytic subunit)
- ORC5
- POL1 (DNA-directed DNA polymerase alpha catalytic subunit)
- POL2 (DNA polymerase epsilon catalytic subunit)
- PRI2 (DNA primase subunit)
- PSF1 (DNA replication protein)
- PSF3 (DNA replication protein)

Identifier: GO:1902975
Synonyms: DNA replication initiation involved in mitotic cell cycle DNA replication
Parent terms: is a nuclear cell cycle DNA replication initiation; is a mitotic cell cycle process; part of mitotic DNA replication
